GO term: tRNA-queuosine(34) galactosyltransferase activity
Species: Danio rerio
Database: Gene Ontology annotations
Description: Catalysis of the reaction: queuosine34 in tRNA + UDP-alpha-D-galactose = H+ + O-5''-beta-D-galactosylqueuosine34 in tRNATyr + UDP. Substrates include tRNA(Tyr) and tRNA(Asp).
Identifier: GO:0141125
Synonyms: tRNA queuosine(34) galactosyltransferase activity
Parent terms: is a UDP-galactosyltransferase activity; is a catalytic activity, acting on a tRNA
Aspect: molecular function
Evidence codes: IBA biological aspect of ancestor; ISS sequence or structural similarity

Genes annotated directly (1):
- qtgal (queuosine-tRNA galactosyltransferase): enables, ISS; IBA
